Organism: Drosophila melanogaster
Source: Gene Ontology annotations
Aspect: molecular function
Evidence codes: IBA biological aspect of ancestor; IEA electronic annotation; IKR key residues; ISS sequence or structural similarity; NAS non-traceable author statement

Genes annotated directly (10):
- CG10089 (uncharacterized protein): enables, ISS; IEA
- CG15528 (uncharacterized protein): enables, ISS; IEA
- CG3632 (uncharacterized protein): enables, ISS
- CG7378 (uncharacterized protein): enables, IEA; IBA
- EDTP: enables, NAS PMID:25771859
- MKP-4 (MAPK Phosphatase 4): enables, IEA; IBA
- mtm (myotubularin): enables, NAS PMID:9736772
- Mtmr6 (Myotubularin related protein 6): enables, NAS PMID:25771859
- PRL-1 (PRL-1 phosphatase): enables, NAS PMID:25771859; IEA
- Pten (Phosphatase and tensin homolog): enables, NAS PMID:25771859

Genes annotated directly: enables, IEA (17):
Cdc14, CG13197, CG42327, csw, Lar, Mkp, Mkp3, mRNA-cap, PTP-ER, Ptp4E, Ptp52F, Ptp61F, Ptp99A, Ptpmeg, Ptpmeg2, puc, ssh

Shown not to apply (1):
- CG5026 (uncharacterized protein): enables, IKR PMID:25771859

GO term: protein tyrosine/serine/threonine phosphatase activity
Catalysis of the reactions: protein serine + H2O = protein serine + phosphate; protein threonine phosphate + H2O = protein threonine + phosphate; and protein tyrosine phosphate + H2O = protein tyrosine + phosphate.
Identifier: GO:0008138
Parent terms: is a phosphoprotein phosphatase activity
Child terms with annotated genes: JUN kinase phosphatase activity (2); MAP kinase tyrosine/serine/threonine phosphatase activity (3)
